GO term: regulation of low-density lipoprotein particle clearance
Species: Mus musculus
Database: Gene Ontology annotations
Description: Any process that modulates the rate, frequency or extent of low-density lipoprotein particle clearance. Low-density lipoprotein particle clearance is the process in which a low-density lipoprotein particle is removed from the blood via receptor-mediated endocytosis and its constituent parts degraded.
Identifier: GO:0010988
Parent terms: is a regulation of lipoprotein particle clearance
Regulates: regulates low-density lipoprotein particle clearance
Child terms with annotated genes: negative regulation of low-density lipoprotein particle clearance (10); positive regulation of low-density lipoprotein particle clearance (4)
Aspect: biological process
Evidence codes: IEA electronic annotation; IMP mutant phenotype; ISO sequence orthology

Genes annotated directly (3):
- Crp (C-reactive protein, pentraxin-related): involved in, ISO
- Nr1h4 (nuclear receptor subfamily 1, group H, member 4): involved in, IEA; ISO
- Cnpy2 (canopy FGF signaling regulator 2): acts upstream of, IMP PMID:22378787

Further genes annotated to more specific terms (14):
Pcsk9, Khsrp, Anxa2, Ldlrap1, Trem2, Itgav, Csk, Abcc8, Il19, Mylip, Apoc3, Ldlr, Itgb3, Hnrnpk
